Organism: Xenopus tropicalis
Source: Alliance of Genome Resources disease annotations
Evidence codes: IEA electronic annotation

Associated genes (1):
- jph3 (junctophilin 3): implicated via orthology, IEA based on JPH3 (Hsa)

Disease: Huntington's disease-like 2
A neurodegenerative disease characterized by involuntary movements and abnormalities of voluntary movements, psychiatric symptoms, weight loss, and dementia with onset in the fourth decade and death about 20 years after disease onset, and has material basis in autosomal dominant inheritance of heterozygous expansion of a CAG/CTG repeat in the junctophilin-3 gene (JPH3) on chromosome 16q24.
Identifier: DOID:0090104
Synonyms: HDL2; Huntington Disease-Like 2; JPH3-RELATED CONDITION
Parent terms: is a choreatic disease; is a neurodegenerative disease; is a dementia; is a cognitive disorder; is a Nervous System Heredodegenerative Disorders
